Organism: Homo sapiens
Source: Human Phenotype Ontology gene annotations

Genes with this phenotype in their diseases (46):
- ACADVL (acyl-CoA dehydrogenase very long chain): Very long chain acyl-CoA dehydrogenase deficiency (ORPHA:26793, very rare)
- HLA-DRB1 (major histocompatibility complex, class II, DR beta 1): sarcoidosis (OMIM:181000, very rare)
- LYST (lysosomal trafficking regulator): Chédiak-Higashi syndrome (ORPHA:167, occasional)
- CCBE1 (collagen and calcium binding EGF domains 1): Hennekam syndrome (ORPHA:2136, occasional); Hennekam lymphangiectasia-lymphedema syndrome 1 (OMIM:235510)
- PLVAP (plasmalemma vesicle associated protein): diarrhea 10, protein-losing enteropathy type (OMIM:618183)
- PRKAG2 (protein kinase AMP-activated non-catalytic subunit gamma 2): lethal congenital glycogen storage disease of heart (OMIM:261740, 1/5)
- SUPT7L (SPT7 like, STAGA complex subunit gamma): FISCHER-ZIRNSAK PROGEROID SYNDROME (OMIM:621130, 1/1)
- DNASE1L3 (deoxyribonuclease 1L3): Hypocomplementemic urticarial vasculitis (ORPHA:36412, occasional)
- MYBPC3 (myosin binding protein C3): hypertrophic cardiomyopathy 4 (OMIM:115197)
- LETM1 (leucine zipper and EF-hand containing transmembrane protein 1): neurodegeneration, childhood-onset, with multisystem involvement due to mitochondrial dysfunction (OMIM:620089, 3/11)
- IRAK1 (interleukin 1 receptor associated kinase 1): Pediatric systemic lupus erythematosus (ORPHA:93552, frequent)
- MCM10 (minichromosome maintenance 10 replication initiation factor): immunodeficiency 80 with or without congenital cardiomyopathy (OMIM:619313, 3/3)
- SMAD4 (SMAD family member 4): Myhre syndrome (OMIM:139210)
- EIF2AK4 (eukaryotic translation initiation factor 2 alpha kinase 4): Pulmonary capillary hemangiomatosis (ORPHA:199241, very rare)
- GBA1 (glucosylceramidase beta 1): Gaucher disease type 3 (ORPHA:77261, occasional)
- FAT4 (FAT atypical cadherin 4): Hennekam syndrome (ORPHA:2136, occasional)
- ALG9 (ALG9 alpha-1,2-mannosyltransferase): ALG9-congenital disorder of glycosylation (OMIM:608776, 2/5); ALG9-CDG (ORPHA:79328, frequent)
- MAF (MAF bZIP transcription factor): Aymé-Gripp syndrome (ORPHA:1272, occasional)
- AEBP1 (AE binding protein 1): Classical-like Ehlers-Danlos syndrome type 2 (ORPHA:536532, occasional)
- EPHB4 (EPH receptor B4): lymphatic malformation 7 (OMIM:617300, 1/9)
- MYRF (myelin regulatory factor): cardiac-urogenital syndrome (OMIM:618280, 1/2)
- ENPP1 (ectonucleotide pyrophosphatase/phosphodiesterase 1): Generalized arterial calcification of infancy (ORPHA:51608, occasional)
- PMM2 (phosphomannomutase 2): PMM2-CDG (ORPHA:79318, occasional); PMM2-congenital disorder of glycosylation (OMIM:212065)
- DPH5 (diphthamide biosynthesis 5): neurodevelopmental disorder with short stature, prominent forehead, and feeding difficulties (OMIM:620070, 1/5)
- CALCRL (calcitonin receptor like receptor): lymphatic malformation 8 (OMIM:618773)
- LMNA (lamin A/C): Familial dilated cardiomyopathy with conduction defect due to LMNA mutation (ORPHA:300751, occasional); dilated cardiomyopathy 1A (OMIM:115200)
- SAT1 (spermidine/spermine N1-acetyltransferase 1): Pediatric systemic lupus erythematosus (ORPHA:93552, frequent)
- STAT4 (signal transducer and activator of transcription 4): Pediatric systemic lupus erythematosus (ORPHA:93552, frequent)
- RRAGD (Ras related GTP binding D): Kidney tubulopathy-dilated cardiomyopathy syndrome (ORPHA:73224, frequent)
- RNU7-1 (RNA, U7 small nuclear 1): Aicardi-Goutieres syndrome 9 (OMIM:619487, 3/16)
- SLC12A3 (solute carrier family 12 member 3): Gitelman syndrome (ORPHA:358, very rare)
- ADAMTS3 (ADAM metallopeptidase with thrombospondin type 1 motif 3): Hennekam syndrome (ORPHA:2136, occasional)
- PLD4 (phospholipase D family member 4): Systemic Lupus Erythematosus 18 (OMIM:621369, 3/3)
- CDH23 (cadherin related 23): TSH-secreting pituitary adenoma (ORPHA:91347, occasional)
- ITK (IL2 inducible T cell kinase): lymphoproliferative syndrome 1 (OMIM:613011, 2/2)
- ABCC9 (ATP binding cassette subfamily C member 9): hypertrichotic osteochondrodysplasia Cantu type (OMIM:239850)
- CLCNKB (chloride voltage-gated channel Kb): Gitelman syndrome (ORPHA:358, very rare)
- BLTP1 (bridge-like lipid transfer protein family member 1): Alkuraya-Kucinskas syndrome (OMIM:617822, very rare)
- TCTN2 (tectonic family member 2): Meckel syndrome 8 (OMIM:613885, 1/5)
- PTPN14 (protein tyrosine phosphatase non-receptor type 14): lymphedema-posterior choanal atresia syndrome (OMIM:613611)
- ABCC6 (ATP binding cassette subfamily C member 6): Generalized arterial calcification of infancy (ORPHA:51608, occasional)
- MTO1 (mitochondrial tRNA translation optimization 1): mitochondrial hypertrophic cardiomyopathy with lactic acidosis due to MTO1 deficiency (OMIM:614702, 1/3)
- PPP1R13L (protein phosphatase 1 regulatory subunit 13 like): arrhythmogenic cardiomyopathy with variable ectodermal abnormalities (OMIM:620519, 2/14)
- SPP1 (secreted phosphoprotein 1): Pediatric systemic lupus erythematosus (ORPHA:93552, frequent)
- UQCRFS1 (ubiquinol-cytochrome c reductase, Rieske iron-sulfur polypeptide 1): mitochondrial complex III deficiency, nuclear type 10 (OMIM:618775, 1/1)
- IFIH1 (interferon induced with helicase C domain 1): Aicardi-Goutieres syndrome 7 (OMIM:615846, 1/5)

Further genes annotated to more specific terms (2):
- TSC1 (TSC complex subunit 1)
- TSC2 (TSC complex subunit 2)

Phenotype: Pericardial effusion
Accumulation of fluid within the pericardium.
Identifier: HP:0001698
Synonyms: Fluid around heart; Pericardial effusions
Parent terms: is a Abnormal pericardium morphology
Child terms with annotated genes: Chylopericardium (2)
